Relations of Homo sapiens OAS1 in curated interaction databases, through Pathway Commons

OAS1 interacts with ACTN1 (IntAct/BioGRID) [PMID 25416956, 25910212, 31515488]; AHCY (IntAct) [PMID 28877994]; BBS4 (IntAct/BioGRID) [PMID 32296183]; BUD23 (BioGRID) [PMID 21988832]; COG6 (IntAct/BioGRID) [PMID 32296183]; CTTN (IntAct) [PMID 28877994]; EXOC5 (IntAct/BioGRID) [PMID 25416956, 25910212, 32296183]; GOLGA2 (IntAct/BioGRID) [PMID 32296183]; GRN (IntAct) [PMID 26370502]; HIRA (BioGRID) [PMID 28981850]; HNF4A (BIND) [PMID 14988562]; HOOK2 (IntAct/BioGRID) [PMID 32296183]; KRAS (BioGRID) [PMID 30639242]; NAPA (IntAct) [PMID 28877994]; NAPG (IntAct) [PMID 28877994]; PHGDH (IntAct) [PMID 28877994]; PLEKHA7 (IntAct) [PMID 28877994]; PRMT6 (IntAct/BioGRID) [PMID 23455924]; PRPF8 (IntAct/BioGRID) [PMID 30021884]; RIGI (BioGRID) [PMID 32513696]; RPL30 (BioGRID) [PMID 21988832]; RPN1 (IntAct) [PMID 28877994]; RPRD1B (IntAct) [PMID 28877994]; RPSA (IntAct) [PMID 28877994]; RRBP1 (IntAct) [PMID 28877994].
OAS1 interacts with RSPRY1 (IntAct) [PMID 28877994]; RUFY1 (IntAct/BioGRID) [PMID 32296183]; SAFB (IntAct) [PMID 28877994]; SDC4 (IntAct) [PMID 28877994]; SEC13 (IntAct) [PMID 28877994]; SEC23A (IntAct) [PMID 28877994]; SEC23B (IntAct) [PMID 28877994]; SEC24C (IntAct) [PMID 28877994]; SEH1L (IntAct) [PMID 28877994]; SEMA7A (IntAct) [PMID 28877994]; SEPHS1 (IntAct) [PMID 28877994]; SEPTIN2 (IntAct) [PMID 28877994]; SEPTIN7 (IntAct) [PMID 28877994]; SERPINH1 (IntAct) [PMID 28877994]; SET (IntAct) [PMID 28877994]; SETD1A (IntAct) [PMID 28877994]; SF1 (IntAct) [PMID 28877994]; SFPQ (IntAct) [PMID 28877994]; SGF29 (IntAct) [PMID 28877994]; SGTA (IntAct) [PMID 28877994]; SH3GL1 (IntAct) [PMID 28877994]; SH3KBP1 (IntAct) [PMID 28877994]; SHKBP1 (IntAct) [PMID 28877994]; SIPA1L3 (IntAct) [PMID 28877994]; SLBP (IntAct) [PMID 28877994].
OAS1 interacts with SMN1 (IntAct) [PMID 28877994]; SMN2 (IntAct) [PMID 28877994]; SMTN (IntAct) [PMID 28877994]; SNRNP70 (IntAct) [PMID 28877994]; SNW1 (IntAct) [PMID 28877994]; SNX9 (IntAct) [PMID 28877994]; SORBS1 (IntAct) [PMID 28877994]; SORBS2 (IntAct) [PMID 28877994]; SPINT1 (IntAct) [PMID 28877994]; SPTAN1 (IntAct) [PMID 28877994]; SPTBN1 (IntAct) [PMID 28877994]; SQSTM1 (IntAct) [PMID 28877994]; SRC (IntAct) [PMID 28877994]; SRRM2 (IntAct) [PMID 28877994]; SRRT (IntAct) [PMID 28877994]; SSR1 (IntAct) [PMID 28877994]; STOML2 (IntAct) [PMID 28877994]; STON2 (IntAct) [PMID 28877994]; TRIM27 (IntAct/BioGRID) [PMID 25416956, 25910212, 31515488, 32296183].